Disease: Difficulty standing
Species: Homo sapiens
Database: DisGeNET, all sources
UMLS: C0241237
Class: Sign or Symptom

Score 0.1 to 0.3 (21):
ADSL, ATP2B3, CAPN3, CYP27B1, GRM1, LAMA2, MPV17, SMS, TBCE, TK2, TTN, VDR, DYSF, GPAA1, MYOT, TFG, FKRP, CYP2R1, SLC34A3, KY, TTN-AS1
